sideroblastic anemia with B-cell immunodeficiency, periodic fevers, and developmental delay
Homo sapiens, DISEASES (Jensen lab), knowledge channel; confidence from 1 to 5

A sideroblastic anemia characterized by onset of severe sideroblastic anemia in the neonatal period or infancy, has material basis in autosomal recessive inheritance of homozygous or compound heterozygous mutation in the TRNT1 gene on chromosome 3p26.

Identifier: DOID:0080209
Synonyms: SIFD
Parent terms: is a autosomal recessive disease; is a primary immunodeficiency disease; is a sideroblastic anemia; is a Fever; is a Developmental Disabilities

Genes annotated directly (1):
- TRNT1 (tRNA nucleotidyl transferase 1): confidence 5, MedlinePlus
